WNK1 (Homo sapiens): relations recorded in curated interaction databases

WNK1 interacts with AAK1 (IntAct/BioGRID) [PMID 27173435, 32707033]; AAMP (IntAct/BioGRID) [PMID 26186194, 28514442, 33961781]; AARSD1 (IntAct/BioGRID) [PMID 28514442, 33961781]; ADRB2 (BioGRID) [PMID 24561123]; AGPS (BioGRID) [PMID 34079125]; AKT1 (HPRD) [PMID 14611643]; AP2B1 (BioGRID) [PMID 34079125]; APBB1 (IntAct) [PMID 24284412]; ARAF (IntAct/BioGRID) [PMID 21988832]; ATF2 (BIND) [PMID 15546613]; ATXN1 (IntAct/BioGRID) [PMID 16713569]; AURKB (IntAct/BioGRID) [PMID 32707033]; BAD (IntAct) [PMID 20936779]; BAG1 (BioGRID) [PMID 33961781]; BAG2 (BioGRID) [PMID 33961781]; BAG3 (BioGRID) [PMID 20936779]; BAG4 (IntAct/BioGRID) [PMID 28514442]; BCL6 (BIND) [PMID 15531890]; CALM1 (BioGRID) [PMID 33961781]; CALM2 (BioGRID) [PMID 33961781]; CALM3 (BioGRID) [PMID 33961781]; CCNF (BioGRID) [PMID 36114006]; CD46 (BioGRID) [PMID 35831314]; CDC42 (IntAct/BioGRID) [PMID 26496610]; CENPJ (IntAct) [PMID 20936779].
WNK1 interacts with CFTR (IntAct) [PMID 36012204]; CGNL1 (IntAct) [PMID 20936779]; CHAF1A (IntAct) [PMID 20936779]; CHCHD4 (BioGRID) [PMID 33961781]; CIAO2B (BioGRID) [PMID 23891004]; CLTA (BioGRID) [PMID 34079125]; CLTB (IntAct/BioGRID) [PMID 26496610, 34079125]; CLTC (IntAct/BioGRID) [PMID 20936779, 26496610]; CNOT9 (BioGRID) [PMID 31320642]; COPS5 (IntAct/BioGRID) [PMID 20936779]; CPSF1 (HPRD) [PMID 17289029]; CREBBP (BIND) [PMID 15616580]; CSDE1 (BioGRID) [PMID 20936779]; CTNNB1 (HPRD) [PMID 17289029]; DDX3X (IntAct) [PMID 22810585]; DNAJB4 (HPRD) [PMID 17289029]; E2F1 (BIND) [PMID 11799066, 11799067]; E2F3 (BioGRID) [PMID 12748276]; E2F4 (BIND) [PMID 11799066, 11799067, 15525513, 15782160]; EEF1AKMT3 (BioGRID) [PMID 33961781]; EFTUD2 (BioGRID) [PMID 28515276]; EIF2B2 (BioGRID) [PMID 22863883]; EIF3A (IntAct) [PMID 20936779]; EIF3K (BioGRID) [PMID 22863883]; ELP3 (BIND) [PMID 15616580].
WNK1 interacts with EPB41L2 (IntAct) [PMID 20936779]; ESR2 (BioGRID) [PMID 29509190]; FAM13B (IntAct) [PMID 20936779]; FAM53C (IntAct) [PMID 20936779]; FHL2 (BioGRID) [PMID 33961781]; FHL3 (BioGRID) [PMID 25416956, 32296183, 33961781]; FHOD1 (IntAct) [PMID 20936779]; FLNC (BioGRID) [PMID 20936779]; FOXO3 (BIND) [PMID 15084260]; GAK (IntAct/BioGRID) [PMID 26496610]; GLIS2 (IntAct/BioGRID/HPRD) [PMID 17289029]; GPSM2 (HPRD) [PMID 17289029]; GSTM3 (BioGRID) [PMID 33961781]; GTSE1 (IntAct/BioGRID) [PMID 26496610]; H3-3A (BIND) [PMID 15616580]; H3-3B (BIND) [PMID 15616580]; H3-4 (BIND) [PMID 16025112]; H4C1 (BIND) [PMID 15616580]; H4C11 (BIND) [PMID 15616580]; H4C12 (BIND) [PMID 15616580]; H4C13 (BIND) [PMID 15616580]; H4C14 (BIND) [PMID 15616580]; H4C15 (BIND) [PMID 15616580]; H4C16 (BIND) [PMID 15616580]; H4C2 (BIND) [PMID 15616580].
WNK1 interacts with H4C3 (BIND) [PMID 15616580]; H4C4 (BIND) [PMID 15616580]; H4C5 (BIND) [PMID 15616580]; H4C6 (BIND) [PMID 15616580]; H4C8 (BIND) [PMID 15616580]; H4C9 (BIND) [PMID 15616580]; HAO2 (IntAct/BioGRID) [PMID 28514442]; HDAC2 (BioGRID) [PMID 30737378]; HDAC9 (IntAct) [PMID 20936779]; HIVEP2 (IntAct) [PMID 20936779]; HMGN2 (IntAct/BioGRID) [PMID 30021884]; HNRNPD (BioGRID) [PMID 22863883]; HNRNPH1 (BioGRID) [PMID 26760575]; HSCB (IntAct/BioGRID) [PMID 28380382]; HSPA1A (BioGRID) [PMID 32687490, 33961781]; HSPA1B (BioGRID) [PMID 32687490, 33961781]; HSPA7 (BioGRID) [PMID 32687490, 33961781]; HSPA8 (IntAct/BioGRID) [PMID 28514442, 29568061, 33961781]; IL18BP (HPRD) [PMID 14681216]; IMPDH2 (BioGRID) [PMID 34079125]; IRAG2 (IntAct) [PMID 20936779]; ITPRID2 (IntAct) [PMID 20936779]; JUN (BIND) [PMID 15546613]; KBTBD4 (BioGRID) [PMID 33417871]; KIAA0232 (IntAct) [PMID 20936779].
WNK1 interacts with KIR2DL3 (IntAct) [PMID 15350218]; KLHL2 (IntAct/BioGRID) [PMID 23838290, 24641320, 28514442, 33961781]; KLHL3 (BioGRID) [PMID 23387299, 23576762, 23838290, 26286618, 29904119, 32790646]; KMT2A (BIND) [PMID 15960974]; LCP2 (IntAct) [PMID 20936779]; LONP2 (BioGRID) [PMID 35271311]; MADD (IntAct) [PMID 20936779]; MAEA (BioGRID) [PMID 33184430]; MAP2K1 (IntAct/BioGRID) [PMID 20936779]; MAP3K3 (HPRD) [PMID 14681216]; ME2 (IntAct) [PMID 17353931]; MED4 (IntAct/BioGRID) [PMID 25281560]; METTL6 (IntAct/BioGRID) [PMID 26186194, 28514442, 33961781]; MLF1 (IntAct/BioGRID) [PMID 28514442]; MMS19 (BioGRID) [PMID 22678362]; MPHOSPH9 (IntAct) [PMID 20936779]; MSL2 (IntAct) [PMID 20936779]; MST1R (IntAct/BioGRID) [PMID 35384245]; MT-ATP8 (BioGRID) [PMID 20936779]; MYC (BIND) [PMID 12857727]; MYH9 (IntAct) [PMID 20936779]; NAA40 (BioGRID) [PMID 33916271]; NCOR1 (BIND) [PMID 15531890]; NCOR2 (BIND) [PMID 15531890]; NEDD4L (IntAct/BioGRID) [PMID 20525693, 20936779, 26241057].
WNK1 interacts with OCRL (IntAct) [PMID 25107275]; OXSR1 (IntAct/DIP/BioGRID/HPRD) [PMID 16669787, 16832045, 17721439, 35044719, 35271311]; PFKP (IntAct/BioGRID) [PMID 21988832]; PFN1 (BioGRID) [PMID 34079125]; PICALM (IntAct/BioGRID) [PMID 26496610]; PITX1 (BIND) [PMID 15960973]; PLEC (IntAct/BioGRID) [PMID 27173435, 30021884]; PLEKHA4 (BioGRID) [PMID 31091453]; PPP1CA (IntAct/BioGRID) [PMID 19389623]; PRKAR1A (BioGRID) [PMID 20936779]; PRKAR1B (BioGRID) [PMID 20936779, 33961781]; PRKN (BioGRID) [PMID 35256949, 35987950]; PTGES3L-AARSD1 (IntAct/BioGRID) [PMID 28514442, 33961781]; PTPN23 (BioGRID) [PMID 34761192]; PVR (IntAct/BioGRID) [PMID 21988832]; RANBP2 (BioGRID) [PMID 35271311]; RANBP9 (BioGRID) [PMID 20936779]; RANGRF (BioGRID) [PMID 33961781]; RAP1GAP2 (IntAct) [PMID 20936779]; RAPGEF5 (IntAct/BioGRID) [PMID 28514442, 33961781]; RASAL3 (IntAct) [PMID 20936779]; RBFOX2 (HPRD) [PMID 17289029]; RBL2 (BIND) [PMID 15525513]; RCBTB2 (BioGRID) [PMID 35271311]; RIPOR2 (IntAct) [PMID 20936779].
WNK1 interacts with RMDN3 (IntAct) [PMID 20936779]; RMND5A (BioGRID) [PMID 29911972, 33184430]; RPS6KA6 (IntAct/BioGRID) [PMID 32707033]; S100P (BioGRID) [PMID 33961781]; SERPINB13 (IntAct/BioGRID) [PMID 28514442]; SFN (IntAct/BioGRID) [PMID 36931259]; SGK1 (BioGRID) [PMID 16006511, 20525693]; SIMC1 (IntAct) [PMID 20936779]; SLC12A2 (HPRD) [PMID 16669787]; SLC9A1 (BioGRID) [PMID 20936779]; SMARCA4 (BIND) [PMID 15616580]; SMARCA5 (BIND) [PMID 15616580]; SP1 (BIND) [PMID 15550242]; SPATA1 (IntAct/BioGRID) [PMID 28514442]; SPDL1 (BioGRID) [PMID 30258100]; SQSTM1 (BioGRID) [PMID 33545068]; SSRP1 (BIND) [PMID 15616580]; STAMBPL1 (IntAct/BioGRID) [PMID 28514442, 33961781]; STAT5A (BIND) [PMID 15735688]; STK39 (HPRD) [PMID 16669787]; SYNPO (IntAct) [PMID 20936779]; SYNPO2 (IntAct) [PMID 20936779]; SYT2 (HPRD) [PMID 15350218]; TAF6 (BioGRID) [PMID 35831314]; TGM2 (BioGRID) [PMID 33961781].
WNK1 interacts with TIAM1 (BioGRID) [PMID 35271311]; TIPARP (BioGRID) [PMID 35439318]; TNFAIP3 (IntAct) [PMID 20936779]; TNRC6A (BioGRID) [PMID 20936779]; TNS1 (IntAct) [PMID 20936779]; TOLLIP (BioGRID) [PMID 33545068]; TOP3B (BioGRID) [PMID 35748872]; TP53 (BIND) [PMID 15735750, 15897882, 16009130]; TRIM25 (BioGRID) [PMID 29117863]; TRIM67 (BioGRID) [PMID 36215168]; TSC22D1 (BioGRID) [PMID 20936779]; TSC22D4 (IntAct/BioGRID) [PMID 26186194, 28514442, 33961781]; TULP3 (IntAct/BioGRID) [PMID 23414517]; U2AF2 (HPRD) [PMID 17289029]; UBE2I (BioGRID) [PMID 15561718]; UBR5 (BioGRID) [PMID 35442829]; UPF2 (BioGRID) [PMID 15231747]; VCL (BioGRID) [PMID 34079125]; VCP (BioGRID) [PMID 23383273]; VIRMA (BioGRID) [PMID 29507755]; WNK2 (IntAct/BioGRID) [PMID 20936779, 35271311]; WNK3 (IntAct/BioGRID) [PMID 32707033, 35271311]; WNK4 (BioGRID) [PMID 33184430]; WWTR1 (IntAct) [PMID 20936779]; XAB2 (HPRD) [PMID 17289029].
WNK1 interacts with XPO1 (BioGRID) [PMID 26673895]; YWHAB (IntAct/BioGRID) [PMID 24255178, 28514442, 33961781, 35271311, 36931259]; YWHAE (IntAct/BioGRID) [PMID 20936779, 35271311, 36931259]; YWHAG (IntAct/BioGRID/HPRD) [PMID 15324660, 20936779, 28514442, 33961781, 35271311, 36931259]; YWHAH (IntAct/BioGRID) [PMID 28514442, 33961781, 36931259]; YWHAQ (IntAct/BioGRID) [PMID 23444366, 36931259]; YWHAZ (IntAct/BioGRID) [PMID 20936779, 35271311, 36931259]; ZNF106 (BioGRID) [PMID 20936779]; ZNF839 (IntAct) [PMID 20936779]; ZYX (BioGRID) [PMID 20936779, 34079125].
WNK1 is in a complex with CUL3 (CORUM) [PMID 23387299]; KLHL3 (CORUM) [PMID 23387299]; OXSR1 (CORUM) [PMID 17190791]; STK39 (CORUM) [PMID 17190791].